Organism: Danio rerio
Source: Alliance of Genome Resources disease annotations
Evidence codes: IEA electronic annotation

Associated genes (2):
- tmem63bb (transmembrane protein 63Bb): implicated via orthology, IEA based on TMEM63B (Hsa)
- tmem63ba (transmembrane protein 63Ba): implicated via orthology, IEA based on TMEM63B (Hsa)

Disease: developmental and epileptic encephalopathy 118
A developmental and epileptic encephalopathy that is characterized by early-onset refractory epilepsy, severe global developmental delay usually with absent speech, hypotonia evolving to spastic quadriparesis, nystagmus, cortical visual impairment, and hematologic abnormalities that has material basis in heterozygous mutation in the TMEM63B gene on chromosome 6p21.
Identifier: DOID:0061176
Parent terms: is a autosomal dominant disease; is a developmental and epileptic encephalopathy
